# Paneth niche cell, Small intestine

Organism: Mus musculus
Source: CellMarker 2.0
Tissue: Small intestine
Condition: normal

Marker genes (1):
- Lys1: experiment (PMID 30664649)

Papers: Anti-LRP5/6 VHHs promote differentiation of Wnt-hypersensitive intestinal stem cells. Nature communications 2019 (PMID 30664649)
